mutilating palmoplantar keratoderma with periorificial keratotic plaques
Homo sapiens, Alliance of Genome Resources disease annotations

A keratosis characterized by a bilateral mutilating palmoplantar keratoderma and periorificial keratotic plaques with severe pruritus of lesions.

Identifier: DOID:0112011
Synonyms: mutilating palmoplantar hyperkeratosis with periorificial keratotic plaques; OLMS; Olmsted syndrome; palmoplantar and periorificial keratoderma
Parent terms: is a palmoplantar keratosis
Child terms with annotated genes: X-linked mutilating palmoplantar keratoderma with periorificial keratotic plaques (1); autosomal dominant mutilating palmoplantar keratoderma with periorificial keratotic plaques (1)
Evidence codes: IAGP association of genotype and phenotype

Associated genes (1):
- PERP (p53 apoptosis effector related to PMP22): implicated, IAGP

Further genes annotated to more specific terms (2):
MBTPS2, TRPV3
